microRNA set: Wounds and injuries
Species: Homo sapiens
Database: miEAA, MNDR precursor

microRNAs (418):
hsa-mir-106b, hsa-mir-30e, hsa-mir-593, hsa-mir-216a, hsa-mir-511, hsa-mir-544b, hsa-mir-621, hsa-mir-885, hsa-mir-19a, hsa-mir-410, hsa-mir-487a, hsa-mir-1224, hsa-let-7g, hsa-mir-127, hsa-mir-1227, hsa-mir-497, hsa-mir-646, hsa-mir-222, hsa-mir-675, hsa-mir-1915, hsa-mir-532, hsa-mir-378g, hsa-mir-548c, hsa-mir-614, hsa-mir-450b,
hsa-mir-610, hsa-mir-1247, hsa-mir-648, hsa-mir-598, hsa-mir-324, hsa-mir-330, hsa-let-7e, hsa-mir-708, hsa-mir-504, hsa-mir-502, hsa-mir-507, hsa-mir-192, hsa-mir-17, hsa-mir-3940, hsa-mir-577, hsa-mir-766, hsa-mir-33a, hsa-mir-542, hsa-mir-204, hsa-mir-455, hsa-mir-662, hsa-mir-1181, hsa-mir-608, hsa-mir-561, hsa-mir-182,
hsa-mir-378b, hsa-mir-513c, hsa-mir-371a, hsa-mir-93, hsa-mir-340, hsa-mir-378a, hsa-mir-487b, hsa-mir-642b, hsa-mir-376c, hsa-mir-1301, hsa-mir-23a, hsa-mir-18b, hsa-mir-151b, hsa-mir-660, hsa-mir-31, hsa-mir-1256, hsa-mir-134, hsa-mir-494, hsa-mir-557, hsa-mir-25, hsa-mir-1287, hsa-mir-424, hsa-mir-1296, hsa-mir-518c, hsa-mir-148b,
hsa-mir-214, hsa-mir-499a, hsa-mir-429, hsa-mir-15b, hsa-mir-383, hsa-mir-323b, hsa-mir-9-2, hsa-mir-130a, hsa-mir-758, hsa-mir-1275, hsa-mir-223, hsa-mir-22, hsa-mir-449b, hsa-mir-335, hsa-mir-1299, hsa-mir-661, hsa-mir-1228, hsa-mir-632, hsa-mir-215, hsa-mir-589, hsa-mir-527, hsa-mir-599, hsa-mir-655, hsa-mir-449a, hsa-mir-520f,
hsa-mir-382, hsa-mir-519b, hsa-mir-525, hsa-mir-337, hsa-mir-202, hsa-mir-595, hsa-mir-519d, hsa-mir-873, hsa-mir-1322, hsa-mir-378h, hsa-mir-328, hsa-mir-572, hsa-mir-302e, hsa-mir-206, hsa-mir-574, hsa-mir-519c, hsa-mir-519e, hsa-mir-3186, hsa-mir-760, hsa-mir-503, hsa-mir-744, hsa-mir-650, hsa-mir-1471, hsa-mir-154, hsa-mir-544a,
hsa-mir-224, hsa-mir-367, hsa-mir-363, hsa-mir-518f, hsa-mir-345, hsa-mir-1290, hsa-mir-374a, hsa-mir-663b, hsa-mir-517a, hsa-mir-2861, hsa-mir-652, hsa-mir-98, hsa-mir-1258, hsa-mir-671, hsa-mir-3151, hsa-mir-1286, hsa-mir-498, hsa-mir-301b, hsa-mir-9-3, hsa-mir-520c, hsa-mir-1271, hsa-mir-2355, hsa-mir-21, hsa-mir-133b, hsa-mir-372,
hsa-let-7c, hsa-mir-149, hsa-let-7b, hsa-mir-590, hsa-mir-130b, hsa-mir-378e, hsa-mir-520e, hsa-mir-1207, hsa-mir-34c, hsa-mir-4257, hsa-mir-488, hsa-mir-431, hsa-mir-146a, hsa-mir-668, hsa-mir-208a, hsa-mir-376b, hsa-mir-140, hsa-mir-212, hsa-mir-301a, hsa-mir-365b, hsa-mir-100, hsa-mir-302d, hsa-mir-365a, hsa-mir-297, hsa-mir-20a,
hsa-mir-370, hsa-mir-508, hsa-mir-184, hsa-mir-1303, hsa-mir-30b, hsa-mir-136, hsa-mir-520g, hsa-mir-211, hsa-mir-633, hsa-mir-545, hsa-mir-346, hsa-mir-151a, hsa-mir-3196, hsa-mir-616, hsa-mir-362, hsa-mir-938, hsa-mir-617, hsa-mir-1297, hsa-mir-28, hsa-mir-489, hsa-mir-145, hsa-mir-658, hsa-mir-1323, hsa-mir-495, hsa-mir-505,
hsa-mir-583, hsa-mir-193b, hsa-mir-369, hsa-mir-452, hsa-mir-144, hsa-mir-331, hsa-mir-935, hsa-mir-27b, hsa-mir-500a, hsa-mir-765, hsa-mir-181c, hsa-mir-1234, hsa-mir-296, hsa-mir-451b, hsa-mir-126, hsa-mir-92b, hsa-mir-320a, hsa-mir-571, hsa-mir-302c, hsa-mir-186, hsa-mir-637, hsa-mir-34a, hsa-mir-454, hsa-let-7d, hsa-mir-483,
hsa-mir-769, hsa-mir-15a, hsa-let-7i, hsa-mir-1273c, hsa-mir-99b, hsa-mir-517c, hsa-mir-18a, hsa-mir-300, hsa-mir-552, hsa-mir-325, hsa-mir-384, hsa-mir-485, hsa-mir-944, hsa-mir-718, hsa-mir-320e, hsa-mir-125a, hsa-mir-548b, hsa-mir-659, hsa-mir-338, hsa-mir-302b, hsa-mir-575, hsa-mir-205, hsa-mir-137, hsa-mir-1305, hsa-mir-499b,
hsa-mir-30a, hsa-mir-208b, hsa-mir-216b, hsa-mir-663a, hsa-mir-33b, hsa-mir-23b, hsa-mir-106a, hsa-mir-197, hsa-mir-379, hsa-mir-139, hsa-mir-1179, hsa-mir-298, hsa-mir-381, hsa-mir-26b, hsa-mir-27a, hsa-mir-1827, hsa-mir-4306, hsa-mir-630, hsa-mir-96, hsa-mir-373, hsa-mir-147b, hsa-mir-523, hsa-mir-1231, hsa-mir-510, hsa-mir-34b,
hsa-mir-513b, hsa-mir-1245b, hsa-mir-422a, hsa-mir-933, hsa-mir-500b, hsa-mir-378c, hsa-mir-605, hsa-mir-187, hsa-mir-302f, hsa-mir-432, hsa-mir-190b, hsa-mir-584, hsa-mir-195, hsa-mir-491, hsa-mir-641, hsa-mir-615, hsa-mir-1180, hsa-mir-191, hsa-mir-142, hsa-mir-1202, hsa-mir-198, hsa-mir-199b, hsa-mir-493, hsa-mir-506, hsa-mir-1266,
hsa-mir-520d, hsa-mir-188, hsa-mir-642a, hsa-mir-361, hsa-mir-30d, hsa-mir-636, hsa-mir-600, hsa-mir-299, hsa-mir-10a, hsa-mir-611, hsa-mir-135b, hsa-mir-339, hsa-mir-522, hsa-mir-567, hsa-mir-524, hsa-mir-217, hsa-mir-539, hsa-mir-1229, hsa-mir-326, hsa-mir-143, hsa-mir-628, hsa-mir-185, hsa-mir-148a, hsa-mir-29c, hsa-mir-2110,
hsa-mir-874, hsa-mir-492, hsa-mir-449c, hsa-mir-551a, hsa-mir-520h, hsa-mir-20b, hsa-mir-526b, hsa-mir-1183, hsa-mir-155, hsa-mir-342, hsa-mir-564, hsa-mir-518e, hsa-mir-569, hsa-mir-374b, hsa-mir-711, hsa-mir-448, hsa-mir-520b, hsa-mir-107, hsa-mir-570, hsa-mir-922, hsa-mir-150, hsa-mir-654, hsa-mir-377, hsa-mir-520a, hsa-mir-451a,
hsa-mir-200b, hsa-mir-99a, hsa-mir-132, hsa-mir-601, hsa-mir-29a, hsa-mir-942, hsa-mir-421, hsa-mir-767, hsa-mir-635, hsa-mir-425, hsa-mir-210, hsa-mir-378f, hsa-mir-196b, hsa-mir-1246, hsa-mir-657, hsa-mir-591, hsa-mir-9-1, hsa-mir-147a, hsa-mir-323a, hsa-mir-625, hsa-mir-200c, hsa-mir-612, hsa-mir-152, hsa-mir-141, hsa-mir-484,
hsa-mir-619, hsa-mir-423, hsa-mir-596, hsa-mir-518b, hsa-mir-1236, hsa-mir-592, hsa-mir-190a, hsa-mir-602, hsa-mir-1909, hsa-mir-640, hsa-mir-647, hsa-mir-10b, hsa-mir-181d, hsa-mir-1469, hsa-mir-146b, hsa-mir-582, hsa-mir-32, hsa-mir-638, hsa-mir-122, hsa-mir-409, hsa-mir-622, hsa-mir-3148, hsa-mir-1260a, hsa-mir-302a, hsa-mir-3163,
hsa-mir-378i, hsa-mir-183, hsa-mir-629, hsa-mir-193a, hsa-mir-501, hsa-mir-411, hsa-mir-603, hsa-mir-433, hsa-mir-627, hsa-mir-1249, hsa-mir-1293, hsa-mir-221, hsa-mir-1245a, hsa-mir-95, hsa-mir-624, hsa-mir-200a, hsa-mir-375, hsa-mir-490
